# BEX1

Organism: Homo sapiens
Source: miEAA, miRTarBase mature

microRNAs (3):
hsa-miR-124-3p, hsa-miR-15b-5p, hsa-miR-24-3p
